# Golgi cisterna

Organism: Gallus gallus
Source: Gene Ontology annotations
Aspect: cellular component
Evidence codes: IBA biological aspect of ancestor; IEA electronic annotation

Any of the thin, flattened membrane-bounded compartments that form the central portion of the Golgi complex.

Genes annotated directly (6):
- GCNT1 (glucosaminyl (N-acetyl) transferase 1): located in, IEA
- GOLGA5 (golgin A5): is active in, IBA | located in, IEA
- RAB30 (RAB30, member RAS oncogene family): is active in, IBA | located in, IEA
- RAB34 (RAB34, member RAS oncogene family): is active in, IBA | located in, IEA
- SORL1 (sortilin related receptor 1): located in, IEA
- STX16 (syntaxin 16): located in, IEA

Further genes annotated to more specific terms (59):
- ATP2C1 (ATPase secretory pathway Ca2+ transporting 1)
- B3GALT6 (beta-1,3-galactosyltransferase 6)
- B4GALNT3 (beta-1,4-N-acetyl-galactosaminyltransferase 3)
- B4GALNT4 (beta-1,4-N-acetyl-galactosaminyltransferase 4)
- B4GALT1 (beta-1,4-galactosyltransferase 1)
- B4GALT2 (beta-1,4-galactosyltransferase 2)
- B4GALT3 (beta-1,4-galactosyltransferase 3)
- B4GALT4 (beta-1,4-galactosyltransferase 4)
- B4GALT5 (beta-1,4-galactosyltransferase 5)
- B4GALT6 (beta-1,4-galactosyltransferase 6)
- B4GALT7 (beta-1,4-galactosyltransferase 7)
- B4GALTL (beta-1,4-galactosyltransferase like)
- CHPF (chondroitin polymerizing factor)
- CHPF2 (chondroitin polymerizing factor 2)
- CHSY1 (chondroitin sulfate synthase 1)
- CHSY3 (chondroitin sulfate synthase 3)
- CSGALNACT1 (chondroitin sulfate N-acetylgalactosaminyltransferase 1)
- CSGALNACT2 (chondroitin sulfate N-acetylgalactosaminyltransferase 2)
- FUT4 (fucosyltransferase 4)
- FUT6 (fucosyltransferase 6)
- FUT7 (fucosyltransferase 7)
- FUT8 (fucosyltransferase 8)
- FUT9 (fucosyltransferase 9)
- GALNT2 (polypeptide N-acetylgalactosaminyltransferase 2)
- GBF1 (golgi brefeldin A resistant guanine nucleotide exchange factor 1)
- GOLGA2 (golgin A2)
- GOLPH3 (golgi phosphoprotein 3)
- GOLPH3L (golgi phosphoprotein 3 like)
- GOSR1 (golgi SNAP receptor complex member 1)
- GPHRB (golgi pH regulator B)
- HACE1 (HECT domain and ankyrin repeat containing E3 ubiquitin protein ligase 1)
- HID1 (HID1 domain containing)
- HMP19 (HMP19 protein)
- LOC107049174 (Golgi phosphoprotein 3-like)
- MAN2A1 (mannosidase alpha class 2A member 1)
- MOB4 (MOB family member 4, phocein)
- NECAB3 (N-terminal EF-hand calcium binding protein 3)
- NSG1 (neuronal vesicle trafficking associated 1)
- PSENEN (presenilin enhancer, gamma-secretase subunit)
- RAB21 (RAB21, member RAS oncogene family)
- SAR1A (secretion associated Ras related GTPase 1A)
- SAR1B (secretion associated Ras related GTPase 1B)
- SCFD1 (sec1 family domain containing 1)
- SGMS1 (sphingomyelin synthase 1)
- SLC30A5 (solute carrier family 30 member 5)
- SLC30A7 (solute carrier family 30 member 7)
- SMPD3 (sphingomyelin phosphodiesterase 3)
- SORT1 (sortilin 1)
- ST3GAL1 (ST3 beta-galactoside alpha-2,3-sialyltransferase 1)
- ST3GAL2 (ST3 beta-galactoside alpha-2,3-sialyltransferase 2)
- ST3GAL3 (ST3 beta-galactoside alpha-2,3-sialyltransferase 3)
- ST3GAL4 (ST3 beta-galactoside alpha-2,3-sialyltransferase 4)
- ST6GAL1 (ST6 beta-galactoside alpha-2,6-sialyltransferase 1)
- ST6GAL2 (ST6 beta-galactoside alpha-2,6-sialyltransferase 2)
- TMEM115 (transmembrane protein 115)
- TMEM59 (transmembrane protein 59)
- TMEM87B (transmembrane protein 87B)
- UXS1 (UDP-glucuronate decarboxylase 1)
- YIPF6 (Yip1 domain family member 6)

Identifier: GO:0031985
Synonyms: Golgi apparatus cisterna
Parent terms: is a Golgi apparatus subcompartment; part of Golgi stack
Child terms with annotated genes: Golgi cis cisterna (8); Golgi trans cisterna (5); Golgi medial cisterna (6); Golgi cisterna membrane (49)
